# regulation of response to reactive oxygen species

Organism: Pseudomonas aeruginosa PAO1
Source: Gene Ontology annotations
Aspect: biological process
Evidence codes: IMP mutant phenotype

Any process that modulates the frequency, rate or extent of response to reactive oxygen species.

Genes annotated directly (3):
- algR (alginate biosynthesis regulatory protein AlgR): involved in, IMP PMID:12379685
- oxyR (transcriptional regulator): involved in, IMP PMID:19933365
- PA2206 (transcriptional regulator): involved in, IMP PMID:23382903

Identifier: GO:1901031
Synonyms: regulation of response to active oxygen species; regulation of response to AOS; regulation of response to reactive oxidative species; regulation of response to reactive oxygen intermediate; regulation of response to ROI; regulation of response to ROS
Parent terms: is a regulation of response to oxidative stress
Regulates: regulates response to reactive oxygen species
